AC005307.3
Homo sapiens, miEAA, NPInter mature

microRNAs (33):
- hsa-miR-135b-5p
- hsa-miR-145-3p
- hsa-miR-149-3p
- hsa-miR-151a-3p
- hsa-miR-151b
- hsa-miR-205-5p
- hsa-miR-219a-5p
- hsa-miR-223-3p
- hsa-miR-27b-3p
- hsa-miR-28-3p
- hsa-miR-300
- hsa-miR-302a-3p
- hsa-miR-302b-3p
- hsa-miR-302d-3p
- hsa-miR-302e
- hsa-miR-3064-3p
- hsa-miR-3139
- hsa-miR-329-3p
- hsa-miR-362-5p
- hsa-miR-372-3p
- hsa-miR-373-3p
- hsa-miR-377-3p
- hsa-miR-5195-3p
- hsa-miR-520a-5p
- hsa-miR-520b-3p
- hsa-miR-520c-3p
- hsa-miR-520d-5p
- hsa-miR-520e-3p
- hsa-miR-520f-3p
- hsa-miR-6504-3p
- hsa-miR-665
- hsa-miR-708-3p
- hsa-miR-93-3p
